Organism: Mus musculus
Source: TFLink, small-scale evidence

Targets (6):
- Acvr1 (activin A receptor, type 1): inferred by curator [TRRUST]; PMID 29087512, 20427335
- Adipoq (adiponectin, C1Q and collagen domain containing): inferred by curator [TRRUST]; PMID 29087512, 24046454
- Relb (Relb proto-oncogene, NFKB subunit): chromatin immunoprecipitation assay, inferred by curator [GTRD, TRRUST]; PMID 17446175, 29087512, 15596805, 27924024
- Tcirg1 (T cell, immune regulator 1, ATPase, H+ transporting, lysosomal V0 protein A3): inferred by curator [TRRUST]; chromatin immunoprecipitation assay, inferred by curator [GTRD, TRRUST]; PMID 17419679, 29087512, 27924024; chromatin immunoprecipitation assay, inferred by curator [GTRD, TRRUST]; PMID 17419679, 29087512, 27924024
- Tgfb1 (transforming growth factor, beta 1): chromatin immunoprecipitation assay, inferred by curator [GTRD, TRRUST]; PMID 29087512, 27924024, 20427335
- Tgfb3 (transforming growth factor, beta 3): inferred by curator [TRRUST]; PMID 29087512, 20427335

Transcription factor: Fosl2 (fos-like antigen 2)
